Organism: Homo sapiens
Source: Harmonizome dataset GeneRIF Biological Term Annotations
Set type: biological term
Association: gene-biological term associations from literature-supported statements describing functions of genes
Measurement: association by literature curation

Genes (18):
- ATF3 (activating transcription factor 3)
- CASP3 (caspase 3)
- CD55 (CD55 molecule (Cromer blood group))
- CTNNB1 (catenin beta 1)
- CXADR (CXADR cell adhesion molecule)
- FASN (fatty acid synthase)
- HNRNPD (heterogeneous nuclear ribonucleoprotein D)
- LRP6 (LDL receptor related protein 6)
- MIR126 (microRNA 126)
- MIR148A (microRNA 148a)
- MIR155 (microRNA 155)
- PCBP2 (poly(rC) binding protein 2)
- PMP22 (peripheral myelin protein 22)
- PSME3 (proteasome activator subunit 3)
- RHOU (ras homolog family member U)
- SIVA1 (SIVA1 apoptosis inducing factor)
- SPRED1 (sprouty related EVH1 domain containing 1)
- TP53 (tumor protein p53)

Set: cvb3
